Organism: Homo sapiens
Source: Enrichr library DisGeNET
Set type: genes associated with a disease
Resource: https://www.disgenet.org

Genes (14):
ADRB2, CYP1B1, CYP2B6, FOXC1, GLC1B, GLC1C, GLC3B, GLC3C, KIF1B, LTBP2, MFN2, MYOC, TEK, TYR

Set: Primary congenital glaucoma
